Gene list: palate
Species: Danio rerio
Database: FishEnrichr library Phenotype GeneRIF Predicted zscore
Set type: genes predicted for the term from their co-expression with genes already linked to it

Genes (65):
nrarpa, cnn2, sfrp5, dusp6, creb3l2, sae1, nog1, col18a1a, plod1a, wnt2, wls, smarca4a, irx7, fzd7a, slit3, grhl1, fzd2, fbl, vangl2, dlx3b, ajuba, alcamb, boc, bms1, cxcl12b,
mmp2, gpc4, pcdh18b, jupa, ror2, efnb2b, vclb, fgf3, lamb1a, fzd7b, dlx5a, klf17, sfrp1a, tfap2a, ybx1, cldne, arf1, cyp26b1, yap1, ackr3b, ftr82, ism1, znf503, smo, fgfr1a,
lfng, net1, frem1b, cdon, akt2, amotl2a, pes1, cemip2, id1, pard6gb, krt8, dld, snai1a, ephb4b, tp63
